# mRNA localization resulting in post-transcriptional regulation of gene expression

Organism: Rattus norvegicus
Source: Gene Ontology annotations
Aspect: biological process
Evidence codes: ISO sequence orthology

Any process that modulates the frequency, rate or extent of gene expression after the production of a mRNA transcript by its transport into, or maintenance in, a specific location within the cell.

Genes annotated directly (3):
- A1cf (APOBEC1 complementation factor): acts upstream of or within, ISO
- Ckap5 (cytoskeleton associated protein 5): acts upstream of or within, ISO
- Zfp385a (zinc finger protein 385A): acts upstream of or within, ISO

Identifier: GO:0010609
Synonyms: mRNA localisation resulting in posttranscriptional regulation of gene expression; mRNA localization resulting in posttranscriptional regulation of gene expression; posttranscriptional regulation of gene expression by mRNA localisation; posttranscriptional regulation of gene expression by mRNA localization
Parent terms: is a intracellular mRNA localization; is a post-transcriptional regulation of gene expression
